Organism: Homo sapiens
Source: KEA3, STRING library
Content: functional partners from STRING

Associated proteins (3044):
A1BG-AS1, AAK1, AARS1, AARS2, ABCB1, ABCB5, ABCC1, ABCC2, ABCC8, ABCD4, ABCG2, ABL1, ABTB1, ACAN, ACE2, ACP5, ACTA2, ACTB, ACTC1, ACTG1, ACTL6A, ACTL6B, ACVR1, ACVR1B, ACVR2A,
ACVR2B, ADAM17, ADCK1, ADCY10, ADGB, ADGRG1, ADIPOQ, ADK, ADRB2, ADSL, AFF1, AFP, AGAP2, AGO1, AGO2, AGO3, AGO4, AHCY, AHR, AHSA1, AIFM1, AIMP2, AIRE, AKAP5, AKAP9,
AKR1C3, AKT1, AKT1S1, AKT2, AKT3, ALB, ALDH1A1, ALK, ALKBH6, ALPL, ALX1, ALX3, ALX4, AMN1, AMPH, ANAPC1, ANAPC10, ANAPC11, ANAPC2, ANAPC4, ANAPC5, ANK1, ANK2, ANK3, ANKAR,
ANKDD1A, ANKDD1B, ANKEF1, ANKFY1, ANKHD1, ANKLE1, ANKMY2, ANKRA2, ANKRD1, ANKRD10, ANKRD16, ANKRD17, ANKRD18A, ANKRD18B, ANKRD2, ANKRD20A1, ANKRD20A2P, ANKRD20A3P, ANKRD20A4P, ANKRD22, ANKRD23, ANKRD24, ANKRD26, ANKRD27, ANKRD28,
ANKRD29, ANKRD30A, ANKRD30B, ANKRD30BL, ANKRD35, ANKRD36, ANKRD36B, ANKRD36C, ANKRD37, ANKRD39, ANKRD42, ANKRD44, ANKRD46, ANKRD49, ANKRD50, ANKRD52, ANKRD53, ANKRD54, ANKRD55, ANKRD6, ANKRD60, ANKRD61, ANKRD62, ANKRD63, ANKRD65,
ANKRD66, ANKRD7, ANKRD9, ANKS1A, ANKS1B, ANKS3, ANKS4B, ANKS6, ANPEP, ANXA5, APAF1, APC, APEH, APEX1, APP, APPBP2, APPL1, APRT, AR, ARAF, AREG, ARHGAP11A, ARHGAP11B, ARHGAP19, ARHGAP27,
ARHGAP29, ARHGAP45, ARHGEF1, ARHGEF28, ARHGEF3, ARID1A, ARID1B, ARID2, ARID4A, ARID4B, ARNT, ARPP19, ARPP21, ARX, ASB1, ASB10, ASB11, ASB12, ASB13, ASB14, ASB15, ASB16, ASB18, ASB2, ASB3,
ASB4, ASB5, ASB6, ASB7, ASB8, ASB9, ASCL1, ASF1A, ASF1B, ASIP, ASPM, ASZ1, ATAD2, ATAD2B, ATAD3A, ATE1, ATF2, ATF3, ATF4, ATF5, ATF6, ATG5, ATG7, ATIC, ATM,
ATP23, ATP2C1, ATP5F1B, ATP6V1A, ATR, ATRIP, ATRX, AUP1, AURKA, AURKAIP1, AURKB, AURKC, AVIL, AXIN1, AXIN2, AXL, B2M, B4GALNT1, BAG3, BAGE5, BAK1, BAMBI, BANF1, BAP1, BARD1,
BAX, BBC3, BBS10, BBS4, BCAR1, BCAS2, BCCIP, BCKDK, BCL11A, BCL2, BCL2A1, BCL2L1, BCL2L10, BCL2L11, BCL2L12, BCL2L2, BCL3, BCL6, BCOR, BCR, BDNF, BECN1, BEST3, BGLAP, BICRA,
BIN1, BIN2, BIN3, BIRC2, BIRC3, BIRC5, BIRC6, BIRC7, BIVM-ERCC5, BLK, BLM, BLNK, BMF, BMI1, BMP1, BMP2, BMP4, BMP7, BMPR1A, BMPR1B, BMPR2, BNIP3, BOLA2, BOLA2B, BOLL,
BOP1, BRAF, BRCA1, BRCA2, BRCC3, BRD2, BRD4, BRSK1, BRSK2, BRWD1, BRWD3, BSCL2, BSG, BTG2, BTG3, BTK, BTRC, BUB1, BUB1B, BUB1B-PAK6, BUB3, BYSL, C1QBP, C1QL1, C1QL3,
CA4, CA9, CABIN1, CACNG2, CACUL1, CAD, CALB2, CALD1, CALM1, CALM3, CALR, CALU, CAMK1, CAMK1D, CAMK1G, CAMK2A, CAMK2D, CAMK2G, CAMK4, CAMKK1, CAMKK2, CANX, CAP1, CAPN1, CAPN10,
CAPN11, CAPN12, CAPN13, CAPN14, CAPN15, CAPN2, CAPN3, CAPN5, CAPN6, CAPN7, CAPN8, CAPN9, CAPRIN1, CARD10, CARD11, CARD14, CARM1, CASK, CASKIN1, CASKIN2, CASP1, CASP10, CASP2, CASP3, CASP6,
CASP7, CASP8, CASP9, CAT, CAV1, CBFA2T3, CBFB, CBL, CBLB, CBX8, CCDC144A, CCDC6, CCL2, CCL5, CCN2, CCNA1, CCNA2, CCNB1, CCNB2, CCNB3, CCNC, CCND1, CCND2, CCND3, CCNDBP1,
CCNE1, CCNE2, CCNF, CCNG1, CCNG2, CCNH, CCNI, CCNI2, CCNJL, CCNK, CCNL1, CCNL2, CCNO, CCNP, CCNQ, CCNT1, CCNT2, CCNY, CCNYL1, CCP110, CCT2, CCT3, CCT4, CCT5, CCT6A,
CCT7, CD19, CD24, CD274, CD28, CD34, CD40, CD40LG, CD44, CD47, CD48, CD5, CD6, CD68, CD69, CD9, CDADC1, CDC14A, CDC14B, CDC16, CDC20, CDC20B, CDC23, CDC25A, CDC25B,
CDC25C, CDC26, CDC27, CDC34, CDC37, CDC37L1, CDC42, CDC45, CDC5L, CDC6, CDC7, CDC73, CDCA3, CDCA4, CDCA5, CDCA7, CDCA8, CDH1, CDH11, CDH13, CDH17, CDH2, CDH3, CDH5, CDK1,
CDK10, CDK11A, CDK11B, CDK12, CDK13, CDK14, CDK15, CDK16, CDK17, CDK18, CDK19, CDK2, CDK20, CDK2AP1, CDK2AP2, CDK3, CDK5, CDK5R1, CDK6, CDK7, CDK8, CDK9, CDKN1A, CDKN1B, CDKN1C,
CDKN2A, CDKN2B, CDKN2C, CDKN2D, CDKN3, CDT1, CDX2, CEACAM5, CEBPA, CEBPB, CEBPD, CELF1, CENPA, CENPE, CENPF, CENPK, CENPV, CENPW, CEP135, CEP290, CEP63, CEP97, CETN2, CFAP44, CFL1,
CFLAR, CFTR, CHCT1, CHD1, CHD1L, CHD3, CHD4, CHD5, CHD6, CHD7, CHD8, CHD9, CHEK1, CHEK2, CHGA, CHKA, CHM, CHN1, CHN2, CHTF18, CHUK, CIAPIN1, CIB1, CILK1, CIP2A,
CIRBP, CISH, CKAP5, CKS1B, CKS2, CLIP4, CLN3, CLNS1A, CLPTM1, CLPTM1L, CLSPN, CLU, CNOT7, CNPPD1, CNPY2, CNTLN, CNTRL, COL1A1, COP1, COPRS, COPS3, COPS5, COPS6, COQ5, CORO1A,
COX18, CPAP, CPLANE2, CRADD, CREB1, CREB3L2, CREBBP, CRK, CRKL, CRYZ, CSE1L, CSF1, CSF2, CSF3, CSF3R, CSK, CSNK1A1, CSNK1A1L, CSNK1D, CSNK1E, CSNK1G1, CSNK1G2, CSNK1G3, CSNK2A1, CSNK2A2,
CSNK2A3, CSNK2B, CTAG1A, CTAG1B, CTBP1, CTCF, CTDSP1, CTDSP2, CTDSPL, CTLA4, CTNNB1, CTPS1, CTR9, CTRL, CTSB, CTSL, CTTNBP2, CTU1, CUL1, CUL2, CUL3, CUL4A, CUL4B, CUL5, CXCL12,
CXCL8, CXCR4, CYC1, CYCS, CYP19A1, CYP1A1, CYP1B1, CYP27B1, CYP2R1, CYP3A4, DAAM1, DAAM2, DACH1, DAP, DAPK1, DAPK2, DAPK3, DAXX, DAZL, DBF4, DBF4B, DCAF10, DCK, DCT, DCTPP1,
DDB1, DDB2, DDIT3, DDIT4, DDT, DDX1, DDX10, DDX17, DDX18, DDX20, DDX21, DDX23, DDX24, DDX27, DDX28, DDX31, DDX39A, DDX39B, DDX3X, DDX4, DDX41, DDX42, DDX43, DDX46, DDX47,
DDX49, DDX5, DDX50, DDX51, DDX53, DDX54, DDX55, DDX56, DDX59, DDX6, DECR1, DEK, DERL2, DGCR8, DHCR24, DHFR, DHH, DHX9, DIABLO, DICER1, DIRAS1, DIRAS2, DIRAS3, DIS3, DIS3L,
DIS3L2, DKK1, DLG1, DLG2, DLG3, DLG4, DLG5, DLGAP5, DLK1, DLL1, DMBT1, DMBX1, DMC1, DMTF1, DMWD, DNA2, DNAAF1, DNAAF11, DNAAF4, DNAH1, DNAH10, DNAH11, DNAH12, DNAH17, DNAH2,
DNAH3, DNAH5, DNAH6, DNAH7, DNAH8, DNAH9, DNAI4, DNAJA1, DNAJA2, DNAJA3, DNAJA4, DNAJB1, DNAJB7, DNAJC6, DNAJC9, DNAL1, DNHD1, DNM2, DNM3, DNMT1, DNMT3A, DNMT3B, DNTT, DOT1L, DPP10,
DPP4, DPP6, DPRX, DRC3, DRD2, DRG1, DRGX, DROSHA, DSCC1, DTL, DTX1, DTYMK, DUSP1, DUSP10, DUSP12, DUSP13B, DUSP14, DUSP15, DUSP16, DUSP18, DUSP19, DUSP2, DUSP21, DUSP22, DUSP23,
DUSP26, DUSP28, DUSP29, DUSP3, DUSP4, DUSP5, DUSP6, DUSP7, DUSP8, DUSP9, DUT, DUXA, DYNC1H1, DYNC2H1, DYSF, E2F1, E2F2, E2F3, E2F4, E2F5, E2F6, E2F7, E2F8, ECT2, ECT2L,
EDF1, EDN1, EEF1A1, EEF1A2, EEF1AKMT3, EEF1E1, EEF1G, EEF2, EEF2K, EFCAB8, EFNA1, EFTUD2, EGF, EGFR, EGLN1, EGLN2, EGR1, EGR2, EGR3, EHMT2, EID1, EID2, EIF2AK3, EIF2S2, EIF3B,
EIF3D, EIF3F, EIF3I, EIF4A1, EIF4A2, EIF4A3, EIF4B, EIF4E, EIF4EBP1, EIF4G1, EIF4H, EIF5, ELAVL1, ELAVL2, ELAVL3, ELF4, ELN, ELP3, ELSPBP1, EME1, EML1, EML2, EML3, EML4, EML5,
EML6, ENDOG, ENG, ENO1, ENO2, ENSA, EOMES, EP300, EP400, EP400P1, EPB41L1, EPCAM, EPHA2, EPHB4, EPM2A, EPO, EPS15, EPS15L1, ERAS, ERBB2, ERBB3, ERBB4, ERCC1, ERCC2, ERCC3,
ERCC4, ERCC5, ERCC6, ERCC6L, ERCC6L2, ERH, ESCO1, ESCO2, ESD, ESPL1, ESPN, ESPNL, ESR1, ESR2, ESRRA, ESX1, ETS1, ETS2, ETV1, ETV4, ETV6, EWSR1, EXO1, EXOC3, EXOC3L1,
EXOC3L2, EXOC3L4, EXOC8, EZH2, EZR, F10, FABP4, FABP7, FADD, FAF1, FAF2, FANCA, FANCD2, FANCG, FANCI, FANCM, FANK1, FAP, FAS, FASLG, FASN, FAT1, FBH1, FBL, FBXL12,
FBXL13, FBXL14, FBXL15, FBXL16, FBXL17, FBXL18, FBXL19, FBXL22, FBXL3, FBXL4, FBXL6, FBXL7, FBXL9P, FBXO16, FBXO24, FBXO39, FBXO4, FBXO43, FBXO5, FBXO7, FBXW10, FBXW10B, FBXW2, FBXW7, FBXW8,
FBXW9, FCGR1A, FCGR1BP, FEM1A, FEM1B, FEM1C, FEN1, FGF1, FGF10, FGF13, FGF19, FGF2, FGF3, FGF4, FGF9, FGFR1, FGFR2, FGFR3, FGFR4, FHAD1, FHDC1, FHIT, FHL2, FKBP10, FKBP15,
FKBP1A, FKBP4, FKBP5, FKBPL, FLCN, FLI1, FLNA, FLT1, FLT3, FMN1, FMN2, FMNL1, FN1, FNDC3A, FOS, FOSL1, FOXA1, FOXA2, FOXA3, FOXB1, FOXB2, FOXC1, FOXC2, FOXD1, FOXD2,
FOXD3, FOXD4, FOXD4L1, FOXD4L3, FOXD4L4, FOXD4L5, FOXD4L6, FOXE1, FOXE3, FOXF1, FOXF2, FOXG1, FOXH1, FOXI1, FOXI2, FOXI3, FOXJ1, FOXJ2, FOXJ3, FOXK1, FOXK2, FOXL1, FOXL2, FOXM1, FOXN1,
FOXN2, FOXN3, FOXN4, FOXO1, FOXO3, FOXO4, FOXO6, FOXP1, FOXP2, FOXP3, FOXP4, FOXQ1, FOXR1, FOXR2, FOXS1, FRK, FRMPD2, FRS2, FRZB, FST, FSTL3, FUBP1, FUS, FUT4, FYN,
FZR1, G6PC1, G6PD, GABPB1, GABPB2, GADD45A, GADD45B, GADD45GIP1, GAK, GALK1, GALK2, GALNT1, GALNT13, GAP43, GAPDH, GAPDHS, GAPVD1, GART, GAS1, GAS7, GAST, GATA1, GATA2, GATA3, GATA4,
GATA6, GBE1, GCG, GCK, GDE1, GDF15, GDF5, GDPD1, GDPD2, GDPD3, GDPD4, GDPD5, GEM, GEN1, GFAP, GFER, GGT1, GGT2P, GGTLC3, GINS1, GINS2, GINS3, GINS4, GIPC1, GIPC2,
GIPC3, GJA1, GKN2, GLI1, GLI2, GLI3, GLIPR1, GLIS2, GLS, GLS2, GMIP, GMNN, GMPS, GNA11, GNA12, GNAQ, GNAS, GNB1L, GNG11, GP2, GPCPD1, GPR149, GPR37, GPT, GPX1,
GPX8, GRAP2, GRB2, GRID2IP, GRIN2B, GRIN3A, GRM1, GRM5, GRN, GRWD1, GSC, GSC2, GSK3A, GSK3B, GSN, GSTA4, GSTM1, GSTP1, GSTT2B, GSTZ1, GTF2B, GTF3A, GTPBP10, GTPBP4, GTSE1,
GUK1, GUSB, GYS1, GYS2, H1-0, H1-1, H1-10, H1-2, H1-3, H1-4, H1-5, H1-6, H1-8, H2AB1, H2AC1, H2AC12, H2AC14, H2AC18, H2AC20, H2AC21, H2AC25, H2AC4, H2AC6, H2AC7, H2AJ,
H2AX, H2AZ1, H2AZ2, H2BC1, H2BC11, H2BC12, H2BC12L, H2BC13, H2BC14, H2BC15, H2BC17, H2BC21, H2BC3, H2BC5, H2BC9, H3-3A, H3-3B, H3-4, H3-5, H3-7, H3C1, H3C10, H3C11, H3C12, H3C13,
H3C14, H3C15, H3C2, H3C3, H3C4, H3C6, H3C7, H3C8, H4C1, H4C11, H4C12, H4C13, H4C14, H4C15, H4C16, H4C2, H4C3, H4C4, H4C5, H4C6, H4C7, H4C8, H4C9, HACD1, HACD2,
HACD3, HACD4, HACE1, HAS1, HAS2, HAS3, HASPIN, HBE1, HBEGF, HBZ, HCCS, HCFC1, HCK, HDAC1, HDAC10, HDAC11, HDAC2, HDAC3, HDAC4, HDAC5, HDAC6, HDAC8, HDAC9, HDGF, HELLS,
HELZ, HELZ2, HEPACAM2, HES1, HES5, HESX1, HEXIM1, HEY1, HEYL, HFE, HGF, HIC1, HIF1A, HINFP, HINT1, HINT2, HINT3, HK2, HLTF, HMGA1, HMGA2, HMGB3, HMMR, HMOX1, HNF1A,
HNF4A, HNRNPA0, HNRNPA1, HNRNPA1L2, HNRNPA2B1, HNRNPA3, HNRNPAB, HNRNPC, HNRNPCL1, HNRNPCL2, HNRNPD, HNRNPDL, HNRNPK, HOMER1, HOMER2, HOMER3, HOOK1, HOPX, HOXA10, HOXA9, HOXB13, HP1BP3, HPGDS, HPRT1, HRAS,
HSD11B2, HSF1, HSF2, HSF4, HSFX1, HSFX2, HSP90AA1, HSP90AB1, HSP90B1, HSPA1A, HSPA1B, HSPA1L, HSPA4, HSPA5, HSPA8, HSPA9, HSPB1, HSPB2, HSPB3, HSPD1, HTR5A, HUNK, HUS1, HUWE1, IBSP,
ICAM1, ID1, ID2, ID3, IDH1, IDH2, IFI27, IFIT1, IFIT1B, IFIT2, IFIT3, IFIT5, IFNAR1, IFNG, IFT122, IFT25, IFT80, IFT88, IGF1, IGF1R, IGF2, IGFBP2, IGFBP3, IGFBP5, IGHV4-38-2,
IGLL5, IHH, IKBKB, IKBKG, IKZF1, IKZF3, IL10, IL11, IL15, IL1RAPL1, IL2, IL2RA, IL2RG, IL3, IL4, IL5, IL6, IL6R, IL7, ILF2, ILK, IMPACT, IMPDH2, INCENP, INF2,
ING1, ING4, ING5, INHBA, INO80, INPP4B, INS, INSIG1, INSIG2, INSM1, INSR, INVS, IP6K1, IP6K2, IP6K3, IPMK, IQGAP1, IQGAP3, IRAK1, IRAK4, IRF1, IRF4, IRF8, IRS1, IRS2,
IRX1, IRX2, IRX3, IRX4, IRX5, IRX6, ISL1, ISL2, ISX, ITCH, ITGA6, ITGAM, ITGB1, ITGB7, ITPA, ITPKB, ITPKC, ITSN1, ITSN2, JAG1, JAG2, JAK1, JAK2, JAK3, JARID2,
JUN, JUNB, JUND, KANK1, KANK2, KANK3, KANK4, KARS1, KAT2A, KAT2B, KAT5, KCMF1, KCNH2, KCNH4, KCNJ11, KCTD19, KDELR2, KDM1A, KDM2A, KDM2B, KDM4A, KDM5A, KDM5B, KDM6A, KDM6B,
KDR, KEAP1, KIAA1549, KIDINS220, KIF11, KIF12, KIF13A, KIF13B, KIF14, KIF15, KIF16B, KIF17, KIF18A, KIF18B, KIF19, KIF1A, KIF1B, KIF1C, KIF20A, KIF20B, KIF21A, KIF21B, KIF22, KIF23, KIF24,
KIF25, KIF26A, KIF26B, KIF27, KIF2A, KIF2B, KIF2C, KIF3A, KIF3B, KIF3C, KIF4A, KIF4B, KIF5A, KIF5B, KIF5C, KIF6, KIF7, KIF9, KIFC1, KIFC2, KIFC3, KIT, KITLG, KLC1, KLC2,
KLC3, KLC4, KLF2, KLF4, KLF5, KLF6, KLHL32, KLK3, KMT2A, KMT2B, KMT2C, KMT2D, KMT5A, KNSTRN, KPNA1, KPNA2, KPNA3, KPNA4, KPNA5, KPNA6, KPNA7, KPNB1, KRAS, KRT14, KRT18,
KRT19, KRT5, KRT8, KSR1, KSR2, LANCL2, LAPTM4A, LARP1, LARS1, LATS1, LATS2, LCK, LDB3, LDHA, LDHB, LEF1, LEP, LGALS4, LGI1, LGMN, LGR5, LHB, LHX1, LHX2, LHX5,
LHX6, LHX8, LHX9, LIF, LIG1, LIG3, LIG4, LIMK1, LIMK2, LIN28A, LIN28B, LIN54, LIN9, LMNA, LMNB1, LMNB2, LMO1, LMO2, LMO3, LMO4, LMX1A, LMX1B, LONRF2, LONRF3, LOX,
LPIN1, LPIN2, LPIN3, LPXN, LRFN3, LRGUK, LRP1B, LRP5, LRP6, LRRC10, LRRC23, LRRC43, LRRC46, LRRC49, LRRC56, LRRC59, LRRC61, LRRC9, LRRCC1, LRRIQ1, LRRIQ3, LRRK1, LRRK2, LSM2, LSM4,
LTB, LUM, LYN, MAD2L1, MAD2L2, MAF, MAGEA1, MAGEA3, MAGI3, MAGOH, MAK, MAP1LC3B, MAP2K1, MAP2K2, MAP2K3, MAP2K4, MAP2K5, MAP2K6, MAP2K7, MAP3K1, MAP3K14, MAP3K19, MAP3K2, MAP3K3, MAP3K5,
MAP3K8, MAPK1, MAPK10, MAPK11, MAPK12, MAPK13, MAPK14, MAPK15, MAPK3, MAPK4, MAPK6, MAPK7, MAPK8, MAPK9, MAPKAPK2, MAPKAPK3, MAPKAPK5, MAPRE2, MAPT, MARCKS, MARS1, MAST1, MASTL, MATK, MAU2,
MAX, MBD2, MBD3, MBP, MC1R, MCL1, MCM10, MCM2, MCM3, MCM4, MCM5, MCM6, MCM7, MCM8, MCM9, MCMBP, MCMDC2, MCRS1, MDC1, MDK, MDM2, MDM4, MECOM, MED12, MED28,
MEF2A, MEF2B, MEF2C, MEF2D, MEIOB, MEIS1, MEIS2, MEIS3, MELK, MEMO1, MEN1, MET, METAP2, METTL1, MGAM, MGMT, MIB1, MIB2, MIF, MITF, MKI67, MKNK2, MKX, MLANA, MLH1,
MLH3, MLIP, MLLT3, MLST8, MLX, MMP1, MMP13, MMP14, MMP2, MMP3, MMP7, MMP8, MMP9, MMUT, MNAT1, MND1, MNT, MOB1A, MOB1B, MOB2, MOB3A, MOB3B, MOB3C, MOK, MOS,
MOV10, MPHOSPH8, MPND, MPP2, MPP4, MRAP, MRAS, MRE11, MRPL11, MRPL12, MRPL17, MRPL24, MRPL49, MRPS17, MRPS2, MRPS7, MRTFA, MRTO4, MSH2, MSH3, MSH4, MSH5, MSH6, MST1R, MSTN,
MSX1, MT1E, MT1F, MT1G, MT1H, MT1HL1, MT1M, MT1X, MT4, MTA1, MTAP, MTBP, MTDH, MTHFD1, MTHFD1L, MTOR, MTPN, MTRNR2L6, MUC1, MUC4, MUS81, MUTYH, MX1, MX2, MXI1,
MYB, MYBBP1A, MYBL1, MYBL2, MYC, MYCL, MYCN, MYF5, MYF6, MYLK4, MYO9A, MYO9B, MYOD1, MYOG, MYSM1, MZF1, NAA10, NACC1, NACC2, NADSYN1, NAIP, NANOG, NASP, NAV3, NBN,
NCAM1, NCAPD2, NCAPG, NCAPG2, NCAPH, NCF1, NCOA1, NCOA2, NCOA3, NCOR1, NCOR2, NDC80, NDRG1, NDRG2, NDUFA9, NDUFAB1, NDUFS8, NEDD4, NEDD8, NEDD9, NEK2, NEK3, NEK6, NEK7, NEK9,
NEMP1, NES, NET1, NEUROD1, NEUROG2, NEUROG3, NF1, NF2, NFAT5, NFATC1, NFATC2, NFATC3, NFATC4, NFE2L2, NFKB1, NFKB2, NFKBIA, NFKBIB, NFKBID, NFKBIE, NFKBIZ, NFYB, NGF, NGFR, NHP2,
NIM1K, NIN, NKPD1, NKRF, NKX2-1, NKX2-2, NKX6-1, NKX6-2, NLN, NME1, NME1-NME2, NME2, NOBOX, NOG, NONO, NOP2, NOP53, NOP56, NOS3, NOTCH1, NOTCH2, NOTCH3, NOTCH4, NOX4, NPAT,
NPC1, NPC1L1, NPHP3, NPM1, NPM3, NQO1, NR2F1, NR2F2, NR3C1, NR4A1, NRARP, NRAS, NRG1, NSD2, NSD3, NSF, NSG2, NT5DC2, NTF3, NTF4, NTN1, NTRK1, NTRK3, NUAK1, NUAK2,
NUCB1, NUCLEOLIN, NUDT1, NUDT12, NUDT21, NUF2, NUMB, NUMBL, NUP155, NUP37, NUPR1, NUSAP1, NWD1, NWD2, OCA2, OCLN, ODAD4, ODC1, OGA, OGDHL, OGFR, OGFRL1, OGG1, OGT, OLIG2,
OMG, ORC1, ORC2, ORC3, ORC4, ORC5, ORC6, OS9, OTP, OTX2, OXA1L, OXSR1, P4HB, PA2G4, PAICS, PAK1, PAK2, PAK3, PAK4, PAK5, PALB2, PALS1, PAPOLA, PAPOLB, PAPOLG,
PARP1, PARP2, PASK, PATJ, PAX3, PAX5, PAX6, PAX7, PAX8, PBK, PBRM1, PCDHA9, PCED1A, PCED1B, PCID2, PCLAF, PCNA, PCNT, PCSK9, PDCD1, PDCD4, PDGFA, PDGFB, PDGFC, PDGFRA,
PDGFRB, PDIA3, PDIK1L, PDK1, PDK2, PDK3, PDK4, PDLIM1, PDLIM2, PDLIM3, PDLIM4, PDLIM5, PDLIM7, PDPK1, PDX1, PDZD2, PEBP1, PECAM1, PEG3, PELP1, PEPD, PERP, PEX10, PFN1, PGK1,
PGR, PHB1, PHB2, PHC1, PHC3, PHF21A, PHF21B, PHIP, PHKG1, PHKG2, PHLPP1, PHLPP2, PI3, PI4KA, PI4KB, PIDD1, PIGA, PIK3C2A, PIK3C2B, PIK3C2G, PIK3C3, PIK3CA, PIK3CB, PIK3CD, PIK3CG,
PIK3R1, PIK3R2, PIK3R3, PIKFYVE, PIM1, PIM2, PIM3, PIN1, PIP4K2A, PIP4K2C, PIP5K1A, PIP5K1B, PIP5K1C, PITPNA, PITPNB, PITPNC1, PITPNM1, PITPNM2, PITPNM3, PITX1, PITX2, PITX3, PKM, PKMYT1, PKNOX1,
PKNOX2, PLA2G4A, PLA2G6, PLAAT4, PLAG1, PLAGL1, PLAU, PLAUR, PLCG1, PLD1, PLEC, PLEK, PLG, PLK1, PLK2, PLK3, PLK4, PLK5, PMAIP1, PMEL, PMS1, PMS2, PNCK, POC1A, POC1B,
PODN, POLA1, POLA2, POLD1, POLD2, POLD3, POLE, POLE2, POLI, POLR1A, POLR1C, POLR1E, POLR2A, POLR2D, POLR2F, POLR2G, POLR2H, POLR3A, POT1, POTEF, POU3F2, POU4F2, POU5F1, PPARA, PPARG,
PPARGC1A, PPEF1, PPEF2, PPIA, PPIB, PPID, PPIL1, PPIP5K1, PPIP5K2, PPM1D, PPM1G, PPP1CA, PPP1CB, PPP1CC, PPP1R11, PPP1R12A, PPP1R12B, PPP1R12C, PPP1R13B, PPP1R13L, PPP1R14B, PPP1R15A, PPP1R16A, PPP1R16B, PPP1R26,
PPP1R27, PPP1R7, PPP1R9B, PPP2CA, PPP2CB, PPP2R1A, PPP2R1B, PPP2R2A, PPP2R2B, PPP2R2C, PPP2R2D, PPP2R5C, PPP2R5D, PPP2R5E, PPP3CA, PPP3CB, PPP3CC, PPP3R1, PPP4C, PPP5C, PPP5D1P, PPP6C, PRAM1, PRAME, PRC1,
PRDM1, PRDM10, PRDM16, PRDM2, PRDM5, PRDX1, PRDX2, PRDX4, PREX2, PRIM1, PRIM2, PRIMA1, PRKAA1, PRKAA2, PRKACA, PRKACB, PRKACG, PRKAG1, PRKAG2, PRKAG3, PRKAR1A, PRKAR1B, PRKAR2B, PRKDC, PRKG1,
PRKN, PRKX, PRL, PRLR, PRMT1, PRMT2, PRMT5, PRMT6, PROM1, PROP1, PRRX1, PRRX2, PSKH1, PSKH2, PSMA1, PSMA3, PSMA5, PSMA6, PSMA7, PSMB2, PSMB4, PSMB5, PSMC3, PSMC3IP, PSMC4,
PSMC5, PSMC6, PSMD1, PSMD10, PSMD14, PSMD2, PSMD5, PSMD6, PSMD7, PSMD8, PSMD9, PSME3, PSMG1, PSMG2, PTBP1, PTCH1, PTEN, PTF1A, PTGES3, PTGES3L, PTGS2, PTH, PTHLH, PTK2, PTK6,
PTMA, PTPA, PTPDC1, PTPN1, PTPN11, PTPN12, PTPN13, PTPN14, PTPN18, PTPN2, PTPN20, PTPN21, PTPN22, PTPN23, PTPN3, PTPN4, PTPN5, PTPN6, PTPN7, PTPN9, PTPRA, PTPRB, PTPRC, PTPRD, PTPRE,
PTPRF, PTPRG, PTPRH, PTPRJ, PTPRK, PTPRM, PTPRN, PTPRN2, PTPRO, PTPRQ, PTPRR, PTPRS, PTPRT, PTPRU, PTPRZ1, PTTG1, PUM1, PUM2, PURA, PXN, PYCR1, QKI, RAB12, RAB3IL1, RAB3IP,
RAB7A, RAB7B, RAB8A, RABEPK, RABGEF1, RABL6, RAC1, RAC2, RAC3, RACGAP1, RACK1, RAD17, RAD21, RAD21L1, RAD23B, RAD51, RAD51AP1, RAD51B, RAD51C, RAD51D, RAD52, RAD54B, RAD54L, RAD54L2, RAD9A,
RAF1, RAG2, RAI14, RALA, RALB, RALGDS, RALY, RALYL, RAN, RANBP1, RANGAP1, RAP1A, RAP1B, RAP2A, RAP2B, RAP2C, RARA, RARB, RARS1, RASA1, RASD1, RASD2, RASGRP1, RASL10A, RASL10B,
RASL11A, RASL11B, RASL12, RASSF1, RASSF5, RAX, RAX2, RB1, RB1CC1, RBBP4, RBBP7, RBBP8, RBFOX3, RBL1, RBL2, RBM3, RBM34, RBM38, RBM43, RBMS1, RBMS2, RBMS3, RBPJ, RBX1, RCAN1,
RCAN2, RCAN3, RCBTB2, RCC1, RCC2, RCHY1, REC8, RECK, RECQL, RECQL4, RECQL5, REL, RELA, RELB, RELN, REM1, REM2, RER1, RERG, RERGL, RESP18, REST, RET, REV3L, RFC1,
RFC2, RFC3, RFC4, RFC5, RFWD3, RFXANK, RGCC, RHD, RHEB, RHEBL1, RHOA, RHOB, RHOC, RHOD, RHOG, RHOJ, RHOU, RHOXF1, RHOXF2, RHOXF2B, RICTOR, RIPK2, RIPK3, RIPK4, RIT1,
RIT2, RNASE1, RNASEH2A, RNASEL, RND3, RNF123, RNF17, RNF2, RNF213, RNF8, ROCK1, ROCK2, ROS1, RPA1, RPA2, RPA3, RPA4, RPAP3, RPL11, RPL13A, RPL22, RPL23A, RPL34, RPL5, RPLP0,
RPP25L, RPRD1B, RPRM, RPS10, RPS19, RPS3A, RPS5, RPS6, RPS6KA1, RPS6KB1, RPS6KB2, RPTOR, RRAD, RRAS, RRAS2, RREB1, RRM1, RRM2, RRM2B, RTF1, RTL10, RUNX1, RUNX1T1, RUNX2, RUNX3,
RUVBL1, RUVBL2, S100A1, S100A4, SAC3D1, SAE1, SAG, SAMD9, SAMD9L, SAP25, SASS6, SAXO6, SBK2, SDC1, SDHA, SDHB, SDHC, SEBOX, SEL1L, SENP3, SEPTIN1, SEPTIN14, SEPTIN2, SEPTIN4, SEPTIN5,
SEPTIN7, SEPTIN9, SERPINB5, SERPINE1, SERTAD1, SERTAD2, SERTAD4, SET, SETD1A, SETD2, SETD7, SETDB1, SETSIP, SFI1, SFN, SFRP1, SFRP2, SGK1, SGK2, SGK3, SGO1, SGTA, SGTB, SH3PXD2A, SH3PXD2B,
SHANK1, SHANK2, SHC1, SHH, SHMT2, SHOX, SHOX2, SHPRH, SI, SIK2, SIN3A, SIN3B, SINHCAF, SIRT1, SIRT2, SIRT3, SIRT4, SIRT5, SIRT6, SIRT7, SKA3, SKP1, SKP2, SLAMF1, SLBP,
SLC1A5, SLC20A1, SLC20A2, SLC25A16, SLC25A3, SLC25A5, SLC2A1, SLC2A10, SLC2A12, SLC2A13, SLC2A2, SLC2A6, SLC2A8, SLC35A2, SLC3A2, SLC45A1, SLC45A2, SLC45A3, SLC45A4, SLC7A11, SLF1, SLIRP, SLMAP, SMAD2, SMAD3,
SMAD4, SMAD5, SMAD6, SMAD7, SMAD9, SMARCA1, SMARCA2, SMARCA4, SMARCA5, SMARCAD1, SMARCAL1, SMARCB1, SMARCC1, SMARCC2, SMARCD1, SMARCD2, SMARCD3, SMARCE1, SMC1A, SMC1B, SMC2, SMC3, SMC4, SMC5, SMC6,
SMG1, SMN1, SMN2, SMTN, SMUG1, SMURF1, SMURF2, SMYD2, SNAI1, SNAI2, SNAPC4, SNCA, SNCAIP, SND1, SNRPA, SNRPA1, SNRPB, SNRPC, SNRPD1, SNRPD2, SNRPE, SNRPF, SNX13, SOCS1, SOCS3,
SOD1, SOD2, SOD3, SOS1, SOX10, SOX2, SOX4, SOX9, SP1, SP7, SPAG1, SPAG5, SPAG6, SPDYA, SPHK1, SPHK2, SPI1, SPICE1, SPO11, SPON1, SPOP, SPP1, SPRY2, SPRY4, SPTA1,
SQSTM1, SRC, SRCAP, SREBF1, SRF, SRM, SRSF1, SRSF10, SRSF12, SRSF2, SRSF9, SS18, SSH1, SSH2, SSH3, SSR2, SSRP1, SST, SSX1, SSX2, STAG2, STAM2, STAMBP, STAMBPL1, STARD9,
STAT1, STAT2, STAT3, STAT4, STAT5A, STAT5B, STAT6, STIL, STIM1, STIP1, STK11, STK16, STK17A, STK17B, STK24, STK25, STK26, STK3, STK32A, STK32B, STK32C, STK33, STK38, STK38L, STK39,
STK4, STK40, STMN1, STN1, STOML2, STUB1, STYX, STYXL1, STYXL2, SUCLG2, SUGT1, SUMF2, SUMO1, SUMO2, SUPT6H, SUV39H1, SUZ12, SYK, SYNE1, SYNJ1, SYNJ2, SYNPO2, SYNPO2L, SYNPR, SYNRG,
SYP, SYVN1, TAB1, TACC1, TACC3, TAF1, TAF1L, TAF5, TAF5L, TAF9, TAGLN2, TANC1, TANC2, TASP1, TBC1D31, TBK1, TBL1X, TBL1XR1, TBL2, TBP, TBR1, TBX1, TBX2, TBX3, TCEAL1,
TCF3, TCF4, TCF7L2, TCHP, TCP1, TDRD1, TDRD12, TDRD15, TDRD5, TDRD6, TDRD7, TEAD2, TEAD4, TECR, TEF, TEN1-CDK3, TEP1, TEPSIN, TERF1, TERF2IP, TERT, TET2, TEX15, TFDP1, TFDP3,
TFF1, TFRC, TGFA, TGFB1, TGFB1I1, TGFB2, TGFBR1, TGFBR2, TGFBR3, TGIF1, TGIF2, TGIF2LX, TGM5, THBS1, THOP1, THY1, TICRR, TIMELESS, TIMP1, TIMP2, TIMP3, TIPIN, TJP1, TJP2, TK1,
TLCD3A, TLR1, TLR10, TLR2, TLR3, TLR4, TLR5, TLR6, TLR7, TLR8, TLR9, TMC6, TMEM115, TMEM132D, TMEM250, TMEM97, TMPRSS2, TMTC1, TMTC2, TMTC3, TMTC4, TNF, TNFAIP2, TNFAIP3, TNFRSF10A,
TNFRSF10B, TNFRSF11B, TNFRSF13C, TNFRSF1A, TNFSF10, TNFSF11, TNFSF13B, TNKS, TNKS2, TNNT1, TNRC6A, TNRC6B, TNRC6C, TNS1, TNS2, TNS3, TNS4, TOMM34, TOMM40, TOMM70, TONSL, TOP1, TOP2A, TOP2B, TOP3A,
TOPBP1, TP53, TP53BP1, TP53BP2, TP53I3, TP53INP1, TP53RK, TP63, TP73, TPI1, TPM1, TPR, TPST1, TPST2, TPTE, TPTE2, TPX2, TRA2A, TRA2B, TRADD, TRAF3, TRAF6, TRAF7, TRAP1, TREH,
TRIB1, TRIB2, TRIB3, TRIM16L, TRIM24, TRIM27, TRIM28, TRIP12, TRIP13, TRMT112, TRNAU1AP, TRNP1, TRPA1, TRRAP, TSC1, TSC2, TSFM, TSPAN31, TSPYL2, TSR1, TSSK1B, TSSK2, TSSK3, TSSK4, TSSK6,
TTBK1, TTBK2, TTC12, TTC16, TTC19, TTC24, TTC28, TTC31, TTC32, TTC33, TTC4, TTC8, TTF1, TTK, TUBA1A, TUBA1B, TUBA1C, TUBA4A, TUBB, TUBB1, TUBB2A, TUBB4A, TUBB4B, TUBB6, TUBD1,
TUBG1, TUBG2, TUBGCP2, TUBGCP3, TUBGCP6, TUT4, TWIST1, TWSG1, TXN, TXNIP, TXNL4A, TXNL4B, TYK2, TYMS, TYR, TYRP1, UACA, UAP1, UBA1, UBA2, UBB, UBC, UBE2B, UBE2C, UBE2D1,
UBE2D2, UBE2D3, UBE2E1, UBE2E2, UBE2E3, UBE2G1, UBE2I, UBE2J1, UBE2K, UBE2N, UBE2R2, UBE2S, UBE2T, UBE3A, UBTF, UBXN10, UBXN7, UCHL1, UCN, UCP1, UGP2, UHRF1, UHRF2, ULK3, UMOD,
UMPS, UNCX, UNG, UPK2, UQCRFS1, URGCP, USF1, USF2, USH1G, USP17L2, USP3, USP36, USP7, VARS1, VCL, VCP, VDAC1, VDAC3, VDR, VEGFA, VEGFC, VHL, VIL1, VILL, VIM,
VPS50, VPS54, VRK1, VRK2, VRK3, VTA1, VTN, WDFY1, WDFY2, WDHD1, WDR12, WDR17, WDR18, WDR20, WDR33, WDR37, WDR38, WDR5, WDR59, WDR77, WDR86, WDTC1, WEE1, WEE2, WFDC1,
WHR1, WIF1, WNT1, WNT10B, WNT2, WNT2B, WNT3, WNT3A, WNT4, WNT5A, WNT5B, WNT6, WNT7A, WNT8A, WNT9A, WNT9B, WRN, WT1, WWOX, XAF1, XBP1, XIAP, XPA, XPO1, XPO5,
XRCC1, XRCC3, XRCC4, XRCC5, XRCC6, YAP1, YBX1, YBX3, YEATS4, YES1, YIPF3, YWHAB, YWHAE, YWHAG, YWHAH, YWHAQ, YWHAZ, YY1, ZAP70, ZBTB16, ZBTB17, ZBTB33, ZBTB7A, ZCRB1, ZDHHC17,
ZEB1, ZEB2, ZFAND3, ZFAND4, ZFC3H1, ZHX2, ZIC1, ZNF101, ZNF16, ZNF185, ZNF217, ZNF219, ZNF224, ZNF335, ZNF655, ZNF688, ZNFX1, ZRANB3, ZWINT

Kinase: CDK4 (cyclin dependent kinase 4)
